Toll-like receptor 2-Toll-like receptor 6 protein complex
Homo sapiens, Harmonizome dataset COMPARTMENTS Text-mining Protein Localization Evidence Scores 2025

A heterodimeric protein complex containing Toll-like receptor 2 (TLR2) and Toll-like receptor 6 (TLR6). (Gene Ontology, GO_0035355)

Link: http://amigo.geneontology.org/amigo/term/GO:0035355
Set type: cellular component
Association: protein-cellular component associations from automated text-mining of biomedical literature
Measurement: association by text-mining

Genes (185):
TLR10, KCNS2, TLR5, TLR2, TIRAP, MYD88, TLR1, POLR1E, KCNG4, CRYM, KCNH8, TICAM1, TLR7, ALX1, TLR9, TLR4, TLR3, KCNAB1, ITGAD, TLR6, KCNB2, DNAJB4, TRAF6, PIGU, KCNF1,
DNAJA3, KCNC3, KCNQ5, IL31RA, TBXAS1, CDC73, FOXH1, SOCS6, LY96, SH3RF2, MAFG, IL13, CCL4L2, PEG3, BEX5, PIAS3, IFNLR1, NLRP13, IL27RA, SUCLG1, DDX56, PTGIS, TOM1, IL4, DSCAM,
NPAS2, EPHA3, IL10, PYCARD, GRPEL2, PTGDS, UNC93B1, IL21R, IL1B, NLRP8, ACKR3, FSTL1, LTB, IRAK2, JAK1, IL10RB, ARHGAP35, SVOP, IL1R2, NLRP11, LGMN, IRF2, FNDC3A, BAHD1, LTBR,
ZIM3, DDX5, CXCL10, IL1A, TRAF3IP3, TMTC2, WNT2, IFNB1, PNRC2, TLR8, IL2RB, KCNB1, CIMAP3, THSD4, TNFRSF14, IL10RA, NTRK1, MGST2, PTGES, NLRP14, CASP4, BAG3, NTN1, NFKB1, NCOA3,
FGFR4, SIGLEC14, GBP7, NLRP9, RNF138, CDH18, CLOCK, TPTEP2-CSNK1E, CCR3, ROCK2, IL6R, EPHA1, IL2RG, GBP2, CXCL9, CMYA5, CASP1, CCL2, CXCL6, HLA-DQA2, C8G, EFNA5, CDC6, CCR1, TNFRSF1B,
FADD, TRADD, NOD2, NLRP5, CCL19, ATL1, IRF1, LTA, IFNA13, IRAK1, SORCS2, CHRNB2, BIRC2, ELOVL7, JAK3, NOD1, FGFR3, IL12RB2, IRF7, IL1R1, BMAL1, IL6, IL18, RNF125, HLA-DQA1,
FBL, SLC30A7, RIPK2, IL2RA, FGFR2, CTSK, NELL1, DNAJB1, IMPA1, DEDD, MED23, CD163, IL3, CXCL11, CHAMP1, AKTIP, NLRP4, LACC1, MS4A4A, CIITA, PCDHB11, CCR5, CEBPB, CD180, KIF13B,
CARD14, CPOX, OAS1, TG, CREBBP, H1-6, CD40LG, JAZF1, CCL3L1, PARP9
